GO term: cytoophidium
Species: Homo sapiens
Database: Gene Ontology annotations
Description: A filamentous, membrane-less subcellular structure composed primarily of polymerized metabolic enzymes, most notably cytidine triphosphate synthase (CTPS). Cytoophidia are evolutionarily conserved structures found across archaea, bacteria, and eukaryotes.
Identifier: GO:0097268
Parent terms: is a supramolecular fiber
Aspect: cellular component
Evidence codes: IBA biological aspect of ancestor; IDA direct assay

Genes annotated directly (3):
- CTPS1 (CTP synthase 1): is active in, IBA | located in, IDA PMID:24503052; IDA PMID:25223282
- CTPS2 (CTP synthase 2): is active in, IBA | located in, IDA PMID:24503052
- TNK2 (tyrosine kinase non receptor 2): located in, IDA PMID:25223282
